CFB (Homo sapiens): relations recorded in MSigDB transcription factor motif sets

CFB has its expression controlled by CEBPD; CRX; FOXA1; HNF4A; LEF1; LHX3; PBX1; ZHX2.